INHBB
Homo sapiens, miEAA, NPInter mature

microRNAs (65):
hsa-miR-4256, hsa-miR-4465, hsa-miR-545-3p, hsa-miR-19a-3p, hsa-miR-3133, hsa-miR-876-3p, hsa-miR-449a, hsa-miR-527, hsa-miR-5195-3p, hsa-miR-519c-3p, hsa-miR-1305, hsa-miR-26a-2-3p, hsa-miR-1298-5p, hsa-miR-1825, hsa-miR-410-3p, hsa-miR-519b-3p, hsa-miR-454-3p, hsa-miR-449c-3p, hsa-miR-1290, hsa-miR-518a-3p, hsa-miR-136-3p, hsa-miR-382-3p, hsa-miR-335-3p, hsa-miR-340-3p, hsa-miR-186-3p,
hsa-miR-301b-3p, hsa-miR-3167, hsa-miR-130b-3p, hsa-miR-34c-3p, hsa-miR-541-3p, hsa-miR-26b-3p, hsa-miR-3159, hsa-miR-205-3p, hsa-miR-1297, hsa-miR-449b-3p, hsa-miR-4295, hsa-miR-19b-1-5p, hsa-miR-34b-3p, hsa-miR-891b, hsa-miR-548l, hsa-miR-15b-3p, hsa-miR-345-5p, hsa-miR-548c-3p, hsa-miR-3163, hsa-miR-551b-3p, hsa-miR-607, hsa-miR-105-3p, hsa-miR-224-3p, hsa-miR-579-3p, hsa-miR-148b-3p,
hsa-miR-152-3p, hsa-miR-4276, hsa-miR-519a-3p, hsa-miR-330-3p, hsa-miR-498-5p, hsa-miR-568, hsa-miR-148a-3p, hsa-miR-34a-3p, hsa-miR-145-3p, hsa-miR-183-3p, hsa-miR-3666, hsa-miR-548p, hsa-miR-130a-3p, hsa-miR-522-3p, hsa-miR-301a-3p
